GO term: 1,8-cineole 2-exo-monooxygenase activity
Species: Rattus norvegicus
Database: Gene Ontology annotations
Description: Catalysis of the reaction: 1,8-cineole + NADPH + H+ + O2 = 2-exo-hydroxy-1,8-cineole + NADP + H2O.
Identifier: GO:0102320
Parent terms: is a oxidoreductase activity, acting on paired donors, with incorporation or reduction of molecular oxygen, reduced flavin or flavoprotein as one donor, and incorporation of one atom of oxygen
Aspect: molecular function
Evidence codes: ISO sequence orthology

Genes annotated directly (1):
- Cyp3a2 (cytochrome P450, family 3, subfamily a, polypeptide 2): enables, ISO
